# Yaba monkey tumor virus monoglyceride lipase

Organism: Homo sapiens
Source: Enrichr library Virus-Host PPI P-HIPSTer 2020
Set type: human proteins that interact, or are predicted to interact, with a virus or viral protein
Resource: http://phipster.org/

Genes (33):
- AADACL3 (arylacetamide deacetylase like 3)
- STAT1 (signal transducer and activator of transcription 1)
- ABHD14B (abhydrolase domain containing 14B)
- AADACL4 (arylacetamide deacetylase like 4)
- AADACL2 (arylacetamide deacetylase like 2)
- NDRG2 (NDRG family member 2)
- ABHD17B (abhydrolase domain containing 17B, depalmitoylase)
- FAP (fibroblast activation protein alpha)
- CTSA (cathepsin A)
- UBD (ubiquitin like modifier D)
- SIRT1 (sirtuin 1)
- MGLL (monoglyceride lipase)
- UBC (ubiquitin C)
- EP300 (EP300 lysine acetyltransferase)
- BRCA1 (BRCA1 DNA repair associated)
- DPP8 (dipeptidyl peptidase 8)
- CTNNB1 (catenin beta 1)
- GRB2 (growth factor receptor bound protein 2)
- PAICS (phosphoribosylaminoimidazole carboxylase and phosphoribosylaminoimidazolesuccinocarboxamide synthase)
- ATM (ATM serine/threonine kinase)
- PSMD4 (proteasome 26S subunit ubiquitin receptor, non-ATPase 4)
- ABHD17A (abhydrolase domain containing 17A, depalmitoylase)
- DPP4 (dipeptidyl peptidase 4)
- DPP6 (dipeptidyl peptidase like 6)
- PGAP1 (post-GPI attachment to proteins inositol deacylase 1)
- APEH (acylaminoacyl-peptide hydrolase)
- AADAC (arylacetamide deacetylase)
- PFAS (phosphoribosylformylglycinamidine synthase)
- NCEH1 (neutral cholesterol ester hydrolase 1)
- DPP9 (dipeptidyl peptidase 9)
- AHCY (adenosylhomocysteinase)
- LIPE (lipase E, hormone sensitive type)
- SRC (SRC proto-oncogene, non-receptor tyrosine kinase)
